Curated Gene Ontology annotations of one organism
Evidence codes: EXP inferred from experiment; IPI physical interaction; ISS sequence or structural similarity

ATP hydrolysis activity (molecular function, GO:0016887)
- ddrB (Diol dehydratase-reactivating factor small subunit): enables, EXP PMID:21040475; enables, EXP PMID:10529189
- ddrA (Diol dehydratase-reactivating factor large subunit): enables, EXP PMID:21040475; enables, EXP PMID:10529189

identical protein binding (molecular function, GO:0042802)
- KOX_11310 (Pullulanase secretion envelope protein PulD): enables, IPI with UniProtKB:A0A0H3H6N4 PMID:24657091; enables, IPI with UniProtKB:A0A0H3H6N4 PMID:25156426

phosphoenolpyruvate-glycerone phosphotransferase activity (molecular function, GO:0047324)
- dhaM (PEP-dependent dihydroxyacetone kinase, phosphoryl donor subunit DhaM): enables, ISS

primary methylamine oxidase activity (molecular function, GO:0008131)
- maoA (Primary amine oxidase): enables, EXP PMID:9043125

protein binding (molecular function, GO:0005515)
- ddrB: enables, IPI with UniProtKB:O68195 PMID:16338403; enables, IPI with UniProtKB:O68195 PMID:21040475
- ddrA: enables, IPI with UniProtKB:O68196 PMID:16338403; enables, IPI with UniProtKB:O68196 PMID:21040475

periplasmic space (cellular component, GO:0042597)
- maoA: located in, EXP PMID:9043125

plasma membrane (cellular component, GO:0005886)
- pulH (Type II secretion system protein H): located in, ISS
- pulJ (Type II secretion system protein J): located in, EXP PMID:22157749
- pulI (Type II secretion system protein I): located in, EXP PMID:22157749
- KOX_13580 (Type II secretion system core protein G): located in, ISS

Organism: Klebsiella michiganensis KCTC 1686
